PTH1R
Homo sapiens, Enrichr library BioPlex 2017

Set type: proteins that physically interact with the named protein or belong to its complex
Resource: http://bioplex.hms.harvard.edu/

Genes (26):
- ACAD10 (acyl-CoA dehydrogenase family member 10)
- ALG10 (ALG10 alpha-1,2-glucosyltransferase)
- ATP11C (ATPase phospholipid transporting 11C (ATP11C blood group))
- ATP12A (ATPase H+/K+ transporting non-gastric alpha2 subunit)
- ATP13A2 (ATPase cation transporting 13A2)
- CCPG1 (cell cycle progression 1)
- DEGS1 (delta 4-desaturase, sphingolipid 1)
- DNAJC17 (DnaJ heat shock protein family (Hsp40) member C17)
- EVI5L (ecotropic viral integration site 5 like)
- FADS1 (fatty acid desaturase 1)
- MBOAT7 (membrane bound acylglycerophosphatidylinositol O-acyltransferase MBOAT7)
- OPA1 (OPA1 mitochondrial dynamin like GTPase)
- PCNX3 (pecanex 3)
- PIGO (phosphatidylinositol glycan anchor biosynthesis class O)
- SGPP1 (sphingosine-1-phosphate phosphatase 1)
- SIDT2 (SID1 transmembrane family member 2)
- SIRAL1 (SIR2 antiphage like 1)
- SLC12A4 (solute carrier family 12 member 4)
- SLC12A9 (solute carrier family 12 member 9)
- SLC30A1 (solute carrier family 30 member 1)
- SLC44A1 (solute carrier family 44 member 1)
- SLC47A1 (solute carrier family 47 member 1)
- SLC4A2 (solute carrier family 4 member 2)
- SOAT1 (sterol O-acyltransferase 1)
- SPPL2B (signal peptide peptidase like 2B)
- TMX2 (thioredoxin related transmembrane protein 2)
